# Doxylamine H1-Antihistamine Action

Organism: Mus musculus
Source: PathWhiz, Enrichment Map gene sets
Note: members projected from human orthologs

Genes (8):
- Gnaq (guanine nucleotide binding protein, alpha q polypeptide)
- Gnb1 (guanine nucleotide binding protein (G protein), beta 1)
- Gng2 (guanine nucleotide binding protein (G protein), gamma 2)
- Hrh1 (histamine receptor H1)
- Itpr1 (inositol 1,4,5-trisphosphate receptor 1)
- Nfkb1 (nuclear factor of kappa light polypeptide gene enhancer in B cells 1, p105)
- Plcb1 (phospholipase C, beta 1)
- Prkcb (protein kinase C, beta)

Identifier: PW059730
